Organism: Homo sapiens
Source: Harmonizome dataset GO Biological Process Annotations
Set type: biological process
Association: gene-biological process associations from curated gene annotations
Measurement: association by literature curation

Genes (15):
- AHR (aryl hydrocarbon receptor)
- ATF7IP (activating transcription factor 7 interacting protein)
- CAND1 (cullin associated and neddylation dissociated 1)
- CTNNBIP1 (catenin beta interacting protein 1)
- HEY2 (hes related family bHLH transcription factor with YRPW motif 2)
- HMGB1 (high mobility group box 1)
- HNF1A (HNF1 homeobox A)
- HNF1B (HNF1 homeobox B)
- IRF8 (interferon regulatory factor 8)
- NKX2-5 (NK2 homeobox 5)
- PAXIP1 (PAX interacting protein 1)
- SRF (serum response factor)
- TAF1 (TATA-box binding protein associated factor 1)
- THRA (thyroid hormone receptor alpha)
- WNT10B (Wnt family member 10B)

Set: regulation of transcription initiation from rna polymerase ii promoter
Any process that modulates the rate, frequency or extent of a process involved in starting transcription from an RNA polymerase II promoter. (Gene Ontology, GO_0060260)
Link: http://amigo.geneontology.org/amigo/term/GO:0060260
